# Immune System

Organism: Homo sapiens
Source: miEAA, miRWalk Organs mature

microRNAs (10):
- hsa-miR-214-3p
- hsa-miR-148a-3p
- hsa-miR-19b-3p
- hsa-miR-106a-5p
- hsa-miR-20a-5p
- hsa-miR-155-3p
- hsa-miR-155-5p
- hsa-miR-146a-5p
- hsa-miR-92a-3p
- hsa-miR-520h
